# interleukin-33 receptor binding

Organism: Homo sapiens
Source: Gene Ontology annotations
Aspect: molecular function
Evidence codes: IEA electronic annotation

Binding to an interleukin-33 receptor.

Genes annotated directly (1):
- IL33 (interleukin 33): enables, IEA

Identifier: GO:0002112
Parent terms: is a cytokine receptor binding
